Organism: Rattus norvegicus
Source: Rat Genome Database disease ontology annotations
Evidence codes: ISO sequence orthology

Genes annotated directly (1):
- Espn (espin): ISO from OMIM; ISO from ClinVar PMID:15930085

Disease: Usher Syndrome Type 1M
Identifier: DOID:9008222
Synonyms: USH1M
Parent terms: is a Usher syndrome type 1
